GO term: lithium ion export across the plasma membrane
Species: Arabidopsis thaliana
Database: Gene Ontology annotations
Description: The directed movement of lithium ion out of a cell or organelle.
Identifier: GO:0010352
Synonyms: lithium export
Parent terms: is a lithium ion transmembrane transport; is a export across plasma membrane
Aspect: biological process
Evidence codes: IMP mutant phenotype

Genes annotated directly (1):
- NHX8 (Na+/H+ exchanger 8): acts upstream of or within, IMP PMID:17270011
